Compound: PD227413
Species: Homo sapiens
Database: Probes & Drugs

Targets (15):
- ALDH1A1 (aldehyde dehydrogenase 1 family member A1): biochemical pActivity 5.22
- ALOX12 (arachidonate 12-lipoxygenase, 12S type): biochemical pActivity 5.1
- CYP1A2 (cytochrome P450 family 1 subfamily A member 2): biochemical pActivity 5.7
- CYP2C19 (cytochrome P450 family 2 subfamily C member 19): biochemical pActivity 4.85
- FTL (ferritin light chain): biochemical pActivity 4.6
- HPGD (15-hydroxyprostaglandin dehydrogenase): biochemical pActivity 4.7
- KMT2A (lysine methyltransferase 2A): biochemical pActivity 4.7
- L3MBTL1 (L3MBTL histone methyl-lysine binding protein 1): biochemical pActivity 4.45
- LMNA (lamin A/C): biochemical pActivity 4.45
- MEN1 (menin 1): biochemical pActivity 4.7
- PKM (pyruvate kinase M1/2): biochemical pActivity 5.15
- POLB (DNA polymerase beta): biochemical pActivity 4.35
- RAB9A (RAB9A, member RAS oncogene family): biochemical pActivity 5.9
- RORC (RAR related orphan receptor C): biochemical pActivity 5.8
- TGR: biochemical pActivity 4.65
